Organism: Mus musculus
Source: miEAA, miRTarBase mature

microRNAs (4):
- mmu-miR-466f-3p
- mmu-miR-466q
- mmu-miR-467f
- mmu-miR-669c-3p

microRNA set: Zbtb16
